Gene list: Acute Focal Bacterial Nephritis
Species: Homo sapiens
Database: Harmonizome dataset DisGeNET Gene-Disease Associations
Link: https://www.disgenet.org/browser/0/1/0/C3266959
Set type: disease
Association: gene-disease associations curated from genetic association studies
Measurement: genetic association by data aggregation from genome-wide association and other genetic association studies

Genes (7):
- CRP (C-reactive protein)
- CXCL8 (C-X-C motif chemokine ligand 8)
- IFNG (interferon gamma)
- IL6 (interleukin 6)
- NLRP3 (NLR family pyrin domain containing 3)
- TAFAZZIN (tafazzin, phospholipid-lysophospholipid transacylase)
- TLR2 (toll like receptor 2)
